microRNA set: ACUAUGC
Species: Rattus norvegicus
Database: miEAA, miRBase Seed family mature

microRNAs (1):
- rno-miR-3596b
